FAM46B
Homo sapiens, miEAA, miRTarBase mature

microRNAs (24):
hsa-miR-519d-5p, hsa-miR-5589-5p, hsa-miR-3922-3p, hsa-miR-1205, hsa-miR-3176, hsa-miR-450b-3p, hsa-miR-4713-3p, hsa-miR-6506-5p, hsa-miR-4290, hsa-miR-320d, hsa-miR-4731-5p, hsa-miR-197-3p, hsa-miR-769-3p, hsa-miR-619-5p, hsa-miR-6511b-5p, hsa-miR-320c, hsa-miR-6811-5p, hsa-miR-140-3p, hsa-miR-4438, hsa-miR-320a-3p, hsa-miR-4429, hsa-miR-3692-5p, hsa-miR-638, hsa-miR-320b
